# PD225692

Organism: Homo sapiens
Source: Probes & Drugs

Targets (5):
- ALDH1A1 (aldehyde dehydrogenase 1 family member A1): biochemical pActivity 4.9
- TSHR (thyroid stimulating hormone receptor): biochemical pActivity 5.4
- HPGD (15-hydroxyprostaglandin dehydrogenase): biochemical pActivity 4.85
- HSD17B10 (hydroxysteroid 17-beta dehydrogenase 10): biochemical pActivity 4.9
- KDM4E (lysine demethylase 4E): biochemical pActivity 4.65
